Cell type: Terminally differentiated effector memory T cell, Liver, Hepatocellular Cancer
Species: Homo sapiens
Database: CellMarker 2.0
Papers: A Machine Learning Approach Yields a Multiparameter Prognostic Marker in Liver Cancer. Cancer immunology research 2021 (PMID 33431375)
Tissue: Liver
Condition: Hepatocellular Cancer

Marker genes (1):
- CD45RA: experiment (PMID 33431375)
